abnormal circulating protein level
Mus musculus, Mouse Genome Informatics, Mammalian Phenotype annotations of single-gene genotypes

anomaly in the amount in the blood of any of the macromolecules consisting of long chains of amino acids in peptide linkage

Identifier: MP:0005416
Synonyms: abnormal blood protein level
Parent terms: is a abnormal protein level; is a abnormal blood homeostasis
Child terms with annotated genes: abnormal circulating serum albumin level (328); abnormal circulating enzyme level (1384); abnormal glycosylated hemoglobin level (8); abnormal circulating angiotensinogen level (6); abnormal circulating cytokine level (361); abnormal circulating C-reactive protein level (2); abnormal circulating fibrinogen level (8); abnormal circulating serum amyloid protein level (9); abnormal circulating complement protein level (5); abnormal circulating apolipoprotein level (6); abnormal circulating total protein level (255); abnormal circulating ferritin level (19); abnormal circulating transferrin level (22); abnormal circulating prothrombin level (1); abnormal circulating antithrombin level (2); abnormal circulating factor VIII level (6); increased circulating protein level (1434); decreased circulating protein level (707); abnormal circulating ceruloplasmin level (2); abnormal circulating type I collagen C-terminal telopeptide level (9); abnormal circulating troponin level (2); abnormal circulating D-dimer level (3); abnormal circulating von Willebrand factor level (4); abnormal circulating lipocalin 2 level (1)
Further genes annotated only to more specific terms: 1978

Genes whose perturbation gives this phenotype (48):
- Ace (angiotensin I converting enzyme): Ace<tm8.1Keb>/Ace<tm8.1Keb> PMID:18158355
- Apoe (apolipoprotein E): Apoe<tm1Unc>/Apoe<tm1Unc> PMID:11893779
- Bmal1 (basic helix-loop-helix ARNT like 1): Bmal1<tm1Bra>/Bmal1<tm1Bra> PMID:18413500; Bmal1<tm1Bra>/Bmal1<tm1Bra> PMID:21799179
- Bpnt1 (3'(2'), 5'-bisphosphate nucleotidase 1): Bpnt1<tm1Yrk>/Bpnt1<tm1Yrk> PMID:23479625
- Chd7 (chromodomain helicase DNA binding protein 7): Chd7<Whi>/Chd7<+> PMID:36232804
- Cldn17 (claudin 17): Cldn17<em#Prso>/Cldn17<em#Prso> PMID:35681477
- Clock (clock circadian regulator): Clock<m1Jt>/Clock<+> PMID:18413500
- Csnk1g2 (casein kinase 1, gamma 2): Csnk1g2<em1Xidw>/Csnk1g2<em1Xidw> PMID:33206046
- Dmp1 (dentin matrix protein 1): Dmp1<tm1Mis>/Dmp1<tm1Mis> PMID:17033621
- F2 (coagulation factor II): F2<tm2Jld>/F2<+> PMID:21436072
- F2r (coagulation factor II thrombin receptor): F2r<tm1Ajc>/F2r<tm1Ajc> PMID:25460576
- F7 (coagulation factor VII): F7<tm1(tTA,tetO-F7)Edr>/F7<tm1(tTA,tetO-F7)Edr> PMID:16268461
- Fas (Fas cell surface death receptor): Fas<lpr>/Fas<lpr> PMID:309911
- Galnt3 (polypeptide N-acetylgalactosaminyltransferase 3): Galnt3<tcal>/Galnt3<tcal> PMID:22912827
- Hmox2 (heme oxygenase 2): Hmox2<tm1Poss>/Hmox2<tm1Poss> PMID:15219859
- Il10 (interleukin 10): Il10<tm1Cgn>/Il10<tm1Cgn> PMID:16497487
- Kl (klotho): Kl<ecalc1>/Kl<ecalc1> PMID:25860694
- Lcat (lecithin cholesterol acyltransferase): Lcat<tm1Hgc>/Lcat<tm1Hgc> PMID:9188474; Lcat<tm1Hgc>/Lcat<+> PMID:9188474; Lcat<tm1Hgc>/Lcat<tm1Hgc> PMID:11893779
- Ldlr (low density lipoprotein receptor): Ldlr<tm1Her>/Ldlr<tm1Her> PMID:11893779
- Lman1 (lectin, mannose-binding, 1): Lman1<Gt(XST010)Byg>/Lman1<Gt(XST010)Byg> PMID:29735583
- Lrpap1 (low density lipoprotein receptor-related protein associated protein 1): Lrpap1<tm1Her>/Lrpap1<tm1Her> PMID:7538675
- Mcfd2 (multiple coagulation factor deficiency 2): Mcfd2<tm1Dgi>/Mcfd2<tm1Dgi> PMID:29735583
- Mgat4b (mannoside acetylglucosaminyltransferase 4, isoenzyme B): Mgat4b<tm1.1Jxm>/Mgat4b<tm1.1Jxm> PMID:20015870
- Mme (membrane metallo endopeptidase): Mme<tm1Cge>/Mme<tm1Cge> PMID:15615772
- mt-Nd6 (NADH dehydrogenase 6, mitochondrial): mt-Nd6<m2Jiha> PMID:20674568
- Ncoa5 (nuclear receptor coactivator 5): Ncoa5<tm1Hxia>/Ncoa5<+> PMID:24332041
- Nos3 (nitric oxide synthase 3, endothelial cell): Nos3<tm1Unc>/Nos3<tm1Unc> PMID:16763060
- Npas2 (neuronal PAS domain protein 2): Npas2<tm1Slm>/Npas2<tm1Slm> PMID:18413500
- Pdzk1 (PDZ domain containing 1): Pdzk1<tm1Dls>/Pdzk1<tm1Dls> PMID:15994332
- Pip4k2c (phosphatidylinositol-5-phosphate 4-kinase, type II, gamma): Pip4k2c<tm1b(KOMP)Wtsi>/Pip4k2c<tm1b(KOMP)Wtsi> PMID:27313209
- Plau (plasminogen activator, urokinase): Plau<tm1Mlg>/Plau<tm1Mlg> PMID:15615772
- Plvap (plasmalemma vesicle associated protein): Plvap<tm1.2Rvst>/Plvap<tm1.2Rvst> PMID:23237953
- Pon2 (paraoxonase 2): Pon2<Gt(XE661)Byg>/Pon2<Gt(XE661)Byg> PMID:16891303
- Ppard (peroxisome proliferator activator receptor delta): Ppard<tm1Dsvg>/Ppard<tm1Dsvg> PMID:25279796
- Prdx3 (peroxiredoxin 3): Prdx3<tm1Hjha>/Prdx3<tm1Hjha> PMID:21902452
- Procr (protein C receptor, endothelial): Procr<tm1.1Pcl>/Procr<tm1.1Pcl> PMID:26045607; Procr<tm1.1Pcl>/Procr<+> PMID:26045607
- Rcan1 (regulator of calcineurin 1): Rcan1<tm1Fmc>/Rcan1<tm1Fmc> PMID:19620774
- Relb (Relb proto-oncogene, NFKB subunit): Relb<shep>/Relb<shep>
- Sell (selectin, lymphocyte): Sell<tm2.1Tft>/Sell<tm2.1Tft> PMID:14614858; Sell<tm2Tft>/Sell<tm2.1Tft> PMID:14614858; Sell<tm3Tft>/Sell<tm3Tft> PMID:14614858
- Sgms2 (sphingomyelin synthase 2): Sgms2<tm1Jia>/Sgms2<tm1Jia> PMID:19286635
- Sik3 (SIK family kinase 3): Sik3<tm1Htake>/Sik3<tm1Htake> PMID:22662228
- Slc34a3 (solute carrier family 34 (sodium phosphate), member 3): Slc34a3<tm1Kimi>/Slc34a3<tm1Kimi> PMID:19056871
- Slco1b2 (solute carrier organic anion transporter family, member 1b2): Slco1b2<tm1Cdk>/Slco1b2<tm1Cdk> PMID:18296417
- Thbd (thrombomodulin): Thbd<tm1Emc>/Thbd<tm1Emc> PMID:10233896
- tm (tremulous): tm/tm PMID:13787376
- Ttr (transthyretin): Ttr<tm1Wsb>/Ttr<tm1Wsb> PMID:8384721; Ttr<tm1Kymm>/Ttr<tm1Kymm> PMID:19032346; Ttr<tm2(TTR)Kymm>/Ttr<+> PMID:19032346; 3 more
- Xaf1 (XIAP associated factor 1): Xaf1<em2.1Cya>/Xaf1<em2.1Cya> PMID:37595039
- Zhx2 (zinc fingers and homeoboxes 2): Zhx2<BALB/cJ>/Zhx2<BALB/cJ> PMID:67170
